Organism: Homo sapiens
Source: Probes & Drugs

Targets (7):
- GYRB: inhibitor; drug target
- KMT2A (lysine methyltransferase 2A): biochemical pActivity 4.95
- SKA: biochemical pActivity 5.21
- KDM4E (lysine demethylase 4E): biochemical pActivity 4.6
- GYRA: inhibitor; drug target
- FBXO3 (F-box protein 3): biochemical pActivity 4.7
- PARC: inhibitor

Compound: PAZUFLOXACIN
